Organism: Homo sapiens
Source: Enrichr library DepMap CRISPR GeneDependency CellLines 2023
Set type: genes whose CRISPR knockout reduces the fitness of a cancer cell line
Resource: https://depmap.org/

Genes (514):
SLC20A1, PUM3, MTCH2, CPD, DDA1, BAZ1B, COIL, EFR3A, HUS1, MUC20, POLE4, PYURF, UQCR11, YAP1, LARS2, BLTP2, CDX2, GRHL2, NFYA, SNRPD3, KLHL25, SMIM3, COASY, TMEM216, IQGAP1,
MGA, POT1, LST1, TKT, ANKRD36, MPHOSPH8, MRPL50, DIAPH1, NDUFA5, BRD1, FANCM, DHODH, FASN, MIEN1, EXOC8, PNKP, AGR2, GFM1, TOR2A, SAMD4B, EEF1A1, UMOD, HEATR3, NAF1, XKR8,
KRTAP21-1, DNAJA1, KRT8, PRAMEF18, ATP2B1, PABIR1, COP1, RPS6KA1, CDK6, NCOA6, ADNP, FBXO28, SMG1, GATA6, ZNF236, RNASEH2C, SULT1A1, TTC7A, RCOR1, CNOT2, TAX1BP3, NDUFB6, LIG1, ERBB2, TEDC2,
MRPS18B, RPL7L1, QRSL1, MBTD1, TEFM, UMPS, PARP1, COQ2, MSL1, FRG2C, C1QBP, PARS2, RNASEH2A, TAPT1, NSMCE1, KRTAP10-9, HCN2, MED19, TUBB4B, OR2T5, KNTC1, VMA21, RICTOR, OR51M1, ABRAXAS1,
TCF7L2, SCO1, RNASEK, BCL9L, SH3BP5L, GLRX3, RAPGEFL1, UXS1, DET1, MCMBP, LCE2C, CPAMD8, ZNF143, SKI, GOLGA8R, LCN10, OR5A1, GART, ATG9A, SLC3A2, FBXO7, MYB, MRPL48, COX10, MDM2,
ZNF644, UBFD1, CDX1, NFRKB, PIK3CA, ZFAND5, NDUFA13, TYW1B, CCDC137, RPL21, RRN3, SERF2, UBE3D, CKS2, STARD7, RAB10, TSC22D2, NAMPT, RNF181, FAAP24, MBTPS2, RPRD2, STX4, IRS2, DPH1,
SLC38A2, SLC6A6, APEX2, CENPU, TMSB10, NGRN, KRTAP4-9, NXT1, STXBP3, ASCC3, FAAP100, NDUFB4, MRPL12, RAB6A, FRRS1, MALSU1, FZR1, REV3L, YWHAZ, PGM3, CRYGD, SCAF11, NR2C2, AARS2, TADA2A,
CXCL2, TRIM43, CFDP1, HAPLN2, USE1, CDCA3, UCHL5, RPSA, ST3GAL1, TOX4, YEATS2, UQCR10, NDUFA8, KCTD10, MARCHF5, GATC, MRPS9, FOXA2, MTHFD1, INTS4, ACTR5, TFAP4, ANKRD10, PDSS2, PRRC2A,
H4C1, ZNF730, TEDC1, GJA1, FBLIM1, RPL6, STEAP3, PRB4, HAPSTR1, SLC39A10, WDR70, C17orf58, CYC1, EIF3K, COQ10B, UBAP2L, MRPL15, PTMS, SLC25A5, MICOS10, CAD, PRRC2C, HYCC2, PTK2, GOT2,
NDUFB8, KRTAP5-1, EIF3L, MRPL19, CA5A, NDUFAF5, XRCC1, UBE4B, MRPL46, CCDC43, PPM1D, EGFR, COX11, MRPL14, PRDM10, WDR48, SWI5, RPL36A, NDUFB1, ZNF622, TSC2, MARCKSL1, H2BC3, STT3A, ATIC,
ZNF367, GRK2, NCOA4, UTP14A, JAZF1, OR4C46, ACAD9, PTP4A1, KLF5, AP3B1, ARID2, ILK, HNF1B, KMT2D, WDR36, ARID1A, GET1, TAF1D, UQCRQ, GCN1, COX6B1, KBTBD2, SLC4A7, STN1, SINHCAF,
MRGPRX1, STARD3, OR1E2, ACD, OR8A1, SPRR1B, CIAO2A, MRPL47, CHCHD3, CEP295, PRORP, MRPS6, NDUFC1, PPA2, DHX40, SDHB, HSPB7, WARS2, CEPT1, PNISR, OST4, PSME2, ADSS2, AGAP9, CYB5R4,
DAZAP1, MEAF6, NISCH, CTC1, CENPP, SPACDR, NUPR2, RPL13A, RAF1, CTNNB1, TUBD1, ISCA1, CRAMP1, MTRF1L, THAP5, SLC7A5, MDH2, CLK2, AMY2A, WDR26, SLC25A26, RPL23A, FPGS, DOT1L, ARL8B,
TRAF7, DPY30, HSD17B10, TEN1, RCC1L, TYRO3, KRTAP9-6, INS, HJV, CHTF8, BAP1, NPM1, NSUN5, ACACA, IMPDH2, ANKRD49, PALB2, SLC31A1, MTERF3, FAAP20, H4C5, ATP5ME, C8orf33, FURIN, FCGR1A,
SPAG7, PHF12, PIGH, RARS2, POLG2, VPS54, MRPL58, EXOC2, LSM12, CWC25, RTTN, GRSF1, HES1, ZNF322, COX6C, FANCF, RBM12, PSG5, BRCA1, ESRRA, TRIP13, SUMO2, PHC1, ID2, COQ5,
SREBF1, VPS52, LCE1B, NUTM2A, DUXA, MRPL18, KRAS, DACH1, VCF2, IFNA4, NDUFAF3, XRCC2, MAPRE1, SDR39U1, HIKESHI, FNDC10, SAP130, ERCC6L, ENSA, QRICH1, MYBL2, GET4, LASP1, EARS2, H2AC7,
OSBPL9, PSPC1, RNF40, PET117, TAF4, EPC2, NDUFA2, H2BC26, PCNP, ATXN2L, RSRC2, ATP5PF, PFAS, RPUSD4, SCYL1, ANKRD11, CCND2, CCDC22, NME2, FLII, RPL15, SLC25A28, ATAD5, SLC2A1, MRPS25,
COXFA4, RPL35A, PSME3, NAA30, TIPRL, NDUFS1, AKR1B15, ORC2, PKIG, E2F3, ARMC10, AASDHPPT, NDUFS2, TM2D3, CS, IGF1R, MTA2, PPM1G, TAF13, LCE1F, DIDO1, PARN, SOX9, CACYBP, IFNA21,
DHX30, RPS2, MDM4, USP1, PMM2, RPS10, MRPL28, NUFIP2, RAB7A, ZNF593, SRRM2, TUBE1, VOPP1, TAF5L, RASA4, ITGAV, RREB1, SMIM1, ALG10B, NSMCE2, PCM1, AQP7, SSR2, HSPA14, OR2M3,
KIF2C, RNF168, NDUFB2, UBE2Z, SLC7A1, SP1, ICE2, UPF3A, MED24, KATNB1, RANBP3, BLM, MXRA7, C1QTNF9, CXXC1, CTAGE9, GCSH, NDUFB11, WAC, SATB2, RAD51B, TWNK, NASP, TUFM, NDUFA6,
ATP5MG, NOSTRIN, CEND1, ZNF658, MRPL3, SYT2, USP17L13, MRPS27, RABIF, NSMCE4A, SNRNP48, RPIA, ANAPC13, C3orf38

Set: LS513
